autosomal dominant isolated ectopia lentis 1
Xenopus laevis, Alliance of Genome Resources disease annotations

An isolated ectopia lentis that has material basis in heterozygous mutation in the FBN1 gene on chromosome 15q21.

Identifier: DOID:0111150
Synonyms: autosomal dominant isolated ectopia lentis; ECTOL1
Parent terms: is a autosomal dominant disease; is a isolated ectopia lentis
Evidence codes: IEA electronic annotation

Associated genes (2):
- fbn1.L (fibrillin 1 L homeolog): implicated via orthology, IEA based on FBN1 (Hsa)
- fbn1.S (fibrillin 1 S homeolog): implicated via orthology, IEA based on FBN1 (Hsa)
